# telomere maintenance

Organism: Sus scrofa
Source: Gene Ontology annotations
Aspect: biological process
Evidence codes: IBA biological aspect of ancestor; IEA electronic annotation

Any process that contributes to the maintenance of proper telomeric length and structure by affecting and monitoring the activity of telomeric proteins, the length of telomeric DNA and the replication and repair of the DNA. These processes includes those that shorten, lengthen, replicate and repair the telomeric DNA sequences.

Genes annotated directly (2):
- XRCC6 (X-ray repair cross complementing 6): involved in, IEA; IBA
- XRCC5 (X-ray repair cross complementing 5): involved in, IEA; IBA

Genes annotated directly: involved in, IEA (27):
ACD ACTL6A APEX1 CTC1 DNA2 DSP EME2 ERCC1 ERCC4 INO80 INO80C INO80D MUS81 NBN NFRKB NHEJ1 PIF1 POT1 RAD50 RPA1 RTEL1 STN1 TERF1 TERF2 TERF2IP
TERT TFPT

Genes annotated directly: involved in, IBA (7):
- HUS1 (HUS1 checkpoint clamp component)
- ATR (ATR serine/threonine kinase)
- LRRC34 (leucine rich repeat containing 34)
- DCLRE1C (DNA cross-link repair 1C)
- ATM (ATM serine/threonine kinase)
- PRKDC (protein kinase, DNA-activated, catalytic subunit)
- MRE11 (MRE11 homolog, double strand break repair nuclease)

Genes annotated directly: involved in, IBA; IEA (7):
- RIF1 (replication timing regulatory factor 1)
- WRN (WRN RecQ like helicase)
- RECQL4 (RecQ like helicase 4)
- ZNF365 (zinc finger protein 365)
- DCLRE1B (DNA cross-link repair 1B)
- RFFL (ring finger and FYVE like domain containing E3 ubiquitin protein ligase)
- BLM (BLM RecQ like helicase)

Further genes annotated to more specific terms (19):
SLX1A DKC1 BRCA2 UPF1 ZBTB48 NOP10 CDK2 PTGES3 TEP1 XRCC1 NSMCE2 XRCC3 TINF2 WRAP53 HMBOX1 SMC6 SLX4 GAR1 RAD51C

Identifier: GO:0000723
Parent terms: is a DNA metabolic process; is a telomere organization
Child terms with annotated genes: telomere maintenance via recombination (11); telomere maintenance via telomere lengthening (19); telomere capping (11); telomeric loop formation (2); telomere maintenance via semi-conservative replication (3); telomere maintenance in response to DNA damage (8); telomeric loop disassembly (8); telomere maintenance via telomere trimming (4)
